Organism: Homo sapiens
Source: Enrichr library huMAP
Set type: proteins that physically interact with the named protein or belong to its complex
Resource: http://proteincomplexes.org/

Genes (20):
PSMD13, PSMC1, PSMC2, PSMD14, PSMD12, PSMD11, UBE3A, PSMD8, PSMD3, PSMD4, PSMD6, PSMD10, PAAF1, PSMC3, PSMC5, PSMD7, UCHL5, PSMD1, PSMD2, PSMC6

Gene list: ADRM1
